# PMC2896697-425939.f1.xls-UP-hsa-mir-1178

Organism: Homo sapiens
Source: Enrichr library Rummagene signatures
Set type: gene sets mined from supplementary tables of open-access papers
Resource: https://rummagene.com/

Labelled up (133):
MYH10, NUDT21, CDH13, ANKRD17, CABP4, MYO1D, GPR85, HNRNPA3, GUCA1B, MAP3K20, CAVIN1, DPY19L1, SFTPC, HS2ST1, PTGFRN, H3-5, MAGI2, LIN28A, RABL3, SSR1, SOS1, PTPRO, SCN2A, ATP6V0A2, CCDC93,
EIF5A2, NFASC, SCN1A, RAB15, ACVR1B, SLC35F6, SRF, SRSF2, ANKRD52, PSD2, PATJ, LINC02210-CRHR1, WDFY1, USP7, ZNF395, TGFA, BDH2, CNOT6L, CELSR3, TRIM67, EGR3, NPTN, ZMAT4, MINK1, VAPA,
DPYSL3, CRHR1, EPB41L1, RIC8B, UBR5, ONECUT2, LCOR, DOCK3, PTPRN, STUB1, SV2B, MSRB3, SH3TC2, FAT3, ZBTB24, FKBP4, PNOC, LUC7L2, KCTD12, RETREG3, TMEM266, SRSF8, CNOT2, TMEM184B, STC1,
SURF4, SYDE1, GLS, LDLRAD4, MMGT1, MRPS10, INO80, TMEM121B, SLC45A3, FBXW11, CRY2, EIF5, BNIP2, DUSP6, KDM5B, TNS2, TGIF2, CBLN2, VCAM1, GPATCH8, SRPRA, GRIN3A, IPO5, NAV3, KCNG3,
TRAM2, TSLIG3A, MAPK9, INSIG1, GPM6A, ELAVL3, LEMD3, MAP4, MARCKS, SEMA5A, AFF4, FBXO33, ELFN2, SNTA1, MAEA, UCMA, GPR26, RIMBP2, ZNF385A, MEX3B, ZZZ3, NCALD, AHCYL1, CMPK1, GABRB2,
MXD4, CELF6, ZYG11B, SPTLC1, ZNF579, RCC2, NRN1, H3-3A

Study: PMC2896697
